Pathway: adenylosuccinate lyase deficiency pathway
Species: Homo sapiens
Database: Rat Genome Database Pathway Ontology annotations
Description: An autosomal recessive condition resulting from alteration in the de novo purine biosynthetic pathway.
Identifier: PW:0002276
Parent terms: is a inborn error of purine-pyrimidine metabolism pathway
Evidence codes: EXP inferred from experiment

Genes annotated directly: EXP from SMPDB (37):
- PNP (purine nucleoside phosphorylase)
- HPRT1 (hypoxanthine phosphoribosyltransferase 1)
- AK1 (adenylate kinase 1)
- PAICS (phosphoribosylaminoimidazole carboxylase and phosphoribosylaminoimidazolesuccinocarboxamide synthase)
- NUDT5 (nudix hydrolase 5)
- APRT (adenine phosphoribosyltransferase)
- GART (phosphoribosylglycinamide formyltransferase, phosphoribosylglycinamide synthetase, phosphoribosylaminoimidazole synthetase)
- PDE10A (phosphodiesterase 10A)
- NME6 (NME/NM23 nucleoside diphosphate kinase 6)
- IMPDH1 (inosine monophosphate dehydrogenase 1)
- PFAS (phosphoribosylformylglycinamidine synthase)
- GUK1 (guanylate kinase 1)
- PDE4D (phosphodiesterase 4D)
- ADSL (adenylosuccinate lyase)
- AMPD1 (adenosine monophosphate deaminase 1)
- ENTPD8 (ectonucleoside triphosphate diphosphohydrolase 8)
- ADCY10 (adenylate cyclase 10)
- PPAT (phosphoribosyl pyrophosphate amidotransferase)
- ADSS2 (adenylosuccinate synthase 2)
- XDH (xanthine dehydrogenase)
- ATIC (5-aminoimidazole-4-carboxamide ribonucleotide formyltransferase/IMP cyclohydrolase)
- ATAD1 (ATPase family AAA domain containing 1)
- ENTPD5 (ectonucleoside triphosphate diphosphohydrolase 5)
- TXN (thioredoxin)
- GUCY1B1 (guanylate cyclase 1 soluble subunit beta 1)
- GUCY1A2 (guanylate cyclase 1 soluble subunit alpha 2)
- PRPS1L1 (phosphoribosyl pyrophosphate synthetase 1 like 1)
- ADA (adenosine deaminase)
- NT5C2 (5'-nucleotidase, cytosolic II)
- GMPR (guanosine monophosphate reductase)
- GMPS (guanosine monophosphate synthase)
- RRM2 (ribonucleotide reductase regulatory subunit M2)
- GDA (guanine deaminase)
- RRM1 (ribonucleotide reductase catalytic subunit M1)
- ITPA (inosine triphosphatase)
- NUDT2 (nudix hydrolase 2)
- DGUOK (deoxyguanosine kinase)
